# SP140L (SP140 like nuclear body protein)

Organism: Homo sapiens
Source: ChIP-Atlas target genes
Method: ChIP-seq peaks within 1 kb of the transcription start site, averaged over public experiments; at most 1,000 genes are listed

Genes ranked by mean peak score (1000):
NPAS4, XKR7, MTRNR2L2, IQSEC3, MTRNR2L8, CELSR3, GLRA1, L1CAM, HTR5A, INSM2, RAB37, EPHA10, CPLX2, CHGB, BARHL1, SCRT1, SST, SNAP25, LHFPL5, TMEM181, HPCA, GDAP1L1, CYB5R4, VWC2L, SLC39A3,
GRM1, MAPK8IP2, NPPB, IPO4, ANK1, SCGN, PTPRN, GTF3C3, CRH, RANBP3, CCDC92B, TMEM242, GJA10, MMP24, RGPD2, RGPD1, KCNK12, STMN3, MRPL44, RBM28, UNC80, CDK5RAP1, CHRM4, SLC12A5, SLC25A21,
TPH2, HS3ST2, PDE4C, CHRNB2, HES3, GRM2, NPDC1, IRF9, CPNE4, NRSN1, PMVK, PDE1C, MTIF2, SCRT2, PIK3R3, WDR74, SNRPB, SCAMP5, DNAJC6, SLC7A6OS, PRMT7, NTSR2, PLEKHM3, CHGA, EPM2A,
TOMM5, VGF, PCNA, SRRM3, SVOP, SNRPB2, PGBD5, SEZ6L2, ASPHD1, MED23, AAR2, SSBP1, SPOP, SEZ6, OGDHL, NME1-NME2, NME1, HTR1A, MITD1, KRR1, GSTA4, MARCHF4, STX16, TMEM101, ODC1,
TBC1D19, PRMT5, ANKRD34C, KANSL3, MRPS18C, KDM3A, HELQ, AP3B2, TACO1, POLR2J3, POLDIP3, NDUFS3, KBTBD4, SMG8, ZNF391, IFT56, STAT3, CENPA, WDR36, H4C3, FANCL, ZNFX1, PEX3, CPNE9, ADAT2,
ACSL6, IKZF3, POLG, NRL, COX16, NCOA7, SIRT4, NEURL2, CTSA, KLF11, RPS7, COPS7B, LEMD3, CLVS1, BMS1, DCP1A, ZCCHC3, USP30, VPS25, UTP3, DPP10, INO80C, MFF, TEX14, RAD51C,
CCNC, MST1, DHRS2, RRP15, RBL1, GCFC2, TTI2, POLR3E, INTS12, GSTCD, OPRM1, GRIA2, GPR6, TRUB2, COQ4, GPN3, FAM216A, CDCA7, SCFD1, RAB5IF, PTPRS, HDAC2, H4C12, IFT38, TRIM67,
ICAM1, KCNH6, UTP11, FAM133B, E2F6, NDUFAF1, CCDC83, BNIP1, SRSF2, MFSD11, LOC110384692, C4B_2, C4B, C4A, PAFAH2, NUF2, KCNH4, DHDDS, TOB2, SLC45A4, EVI5, CCDC107, PAQR4, KLHL20, IDH3B,
AARS2, TMA16, ANKRD40, HRH3, GINS1, COMMD2, SCAND1, SCG2, FMNL3, EIF2D, NDUFAF5, ESF1, ZSCAN12, DDX1, MDP1, HEMK2, BICDL1, TMEM179, S100A8, RNASEH1, MRPL39, CTXN2, ATIC, RTEL1, MRPL3,
E2F3, HAPSTR1, ATP6V1B2, HSP90AB1, H4C11, TTC21B, POLR2J, DTD2, MTERF1, HMGA1, FRA10AC1, ZSCAN30, PSMD3, PSMF1, RAD54L2, UBOX5, SYT4, LRRC59, GPR78, FASTKD5, DRD2, YIPF2, WASHC2C, TIMM29, PPP6R1,
FANCD2, ABCA3, ZFYVE27, PRKDC, MCM4, KATNA1, DRD3, RBM45, EXOSC6, SPEF2, PMS2, KCNB1, AIMP2, TMEM216, MRPL58, CDIP1, TINF2, SYP, RABGGTA, NSUN5, AKR1A1, NR1D1, MCL1, HBS1L, AURKAIP1,
CCZ1B, ZC3H7A, SLBP, SGK1, SLC37A4, RNF130, CNTRL, C5, ALKBH2, ADPGK, KCTD5, EXD2, TSEN15, NKAIN2, IMPDH2, FBLL1, TOMM34, HECTD1, TCERG1, RUVBL1, NABP1, HEATR5A, EEFSEC, DIABLO, SUGCT,
MPLKIP, GPRC5B, EZH1, EAPP, CSTF1, CDC16, AURKA, UQCC2, DNAJC11, TUBGCP3, CITED2, ZNF473, VRK3, METTL9, STX18, REXO5, PET117, MRPL19, KAT14, ERI2, CACNG3, BAIAP2, TRPM3, RAF1, MRPL53,
GTF2H2C_2, GTF2H2C, GSR, DNAH7, CALB1, TNPO1, TEFM, MAPK8IP1, HARS2, HARS1, VRK2, U2SURP, GORASP2, C2CD5, RSPH3, PTDSS1, NR1H3, MTERF3, FAM163B, DDX56, CCAR2, ACP2, PRORP, PPP2R3C, TTPAL,
PDRG1, ID1, CRB1, ANKRD36, ABCC6, ZCCHC4, NOP9, NDUFAB1, MTF2, GOT2, DHRS1, TTC4, CISD1, VTA1, TIGD1, RPTOR, NMBR, GEMIN6, EIF4E2, CMTR2, ALG10B, UFL1, RPS13, RND3, NEMP1,
LRP2BP, GDAP1, EIF2B3, CPPED1, ANKRD37, AHCY, TMC7, SYNJ1, RFC1, FOXQ1, ZBED8L, C12orf57, ZMPSTE24, SLC24A1, RPL13A, NKAP, INTS14, GTF3C5, DDX18, XKR4, FYRD1, SCG3, PLCH2, FGFBP3, CACNA1B,
ANKRD36C, NBPF1, FAM227B, ELF3, DTWD1, CX3CL1, CCDC88A, TMEM106B, SNU13, SF3B6, RPL38, METTL2A, LTV1, FAM228B, DHRS4, ABCF1, RPL31, GTF2H2, GTF2B, DUS1L, CWC25, CERS6, BRF2, TOR1AIP1, SRSF1,
RHOG, MZT1, ID2, GPR35, C17orf75, BORA, SPC25, MRPL1, ZSCAN9, WDR11, SSRP1, SRP54, RTTN, RRN3, KDM1A, ADRA1D, RGPD8, RGPD6, RGPD5, NOC3L, KIF27, EFCAB13, NUCLEOLIN, GOLGA8A, ZBTB35,
TCF12, SGF29, RBM34, PPIP5K2, PPARD, NOL7, MYH7B, MRPS23, GSS, GIN1, ACAD9, RPS3A, PARL, NUTM1, NSA2, NOP10, NBEAL1, LDAH, GFM2, AMZ2, WDR24, TAMM41, RPS10-NUDT3, RPS10, ESYT3,
ACTR3, YIPF3, TMEM208, TMEM186, SLC35A3, POLR1C, PMM2, NUP62, MRPS31, FBXL9P, IL4I1, GPR158, ATF5, ZNF76, TMX4, DYNLT2, SPAG4, SNRPE, POLR1H, NHLRC1, ERMARD, DPY19L4, DNAJC15, PIMREG, LAGE3,
FBXL17, DUS2, DDX28, COX18, CCDC43, ARID5B, TCEA2, RPS3, FAAH, EEF1A1, DNAJC24, DCDC1, BRMS1L, UBE2Q1, SNAPC5, SMARCD2, SAYSD1, MEIS1, HUS1, GDF5, CEP250, XRN2, SKAP2, SGTA, SEC62,
RPL28, OXA1L, FDX2, SACK1D, CKMT1B, SPTLC1, SLC30A6, RIF1, RFC3, PYROXD1, NUP107, FBXO22, DMAP1, ANO10, ALG10, ABHD5, VARS2, TANK, NDUFAF4, MOB4, LONP2, KLHL32, EMC9, CRLS1, ABCC11,
WTAP, TP53I3, TMEM230, SOD2, RPL23, F7, ARMH3, UBAP2, TM9SF4, RUSF1, RAMAC, PRDX1, POLR2C, OTUD7B, NEK2, MON1B, GGCX, FKBP7, SLX9, EDEM2, AKAP11, ZNF878, TCFL5, RPL27, PNN,
MAGOHB, KIF15, KIAA1143, HMGN3, CLDN1, CCDC126, ANKAR, ZBTB45, VPS35L, TRPC7, SNF8, SMPD3, SF3A3, SCHIP1, PTK6, PIGBOS1, PIGB, NOP58, NOL10, NEUROD4, MRPS9, HSPA1B, H4C15, H4C14, DNTTIP2,
AQR, ALG1, AKAIN1, WNT2B, TBC1D13, SPATC1L, SP140L, RBBP5, NOLC1, MRPS15, MNAT1, ESD, CTNNB1, ABHD16A, ZKSCAN4, VPS4B, UBB, TMEM169, TERF2IP, TAF8, SMIM13, PTCD2, PSMB5, PMPCB, PFDN4,
PECR, OLA1, MRPS27, MCRIP1, LRRCC1, LATS1, KARS1, CRKL, ATP5MC3, ATP5F1B, ANKHD1-EIF4EBP3, ANKHD1, ZNF862, ZNF579, WDR75, TAF3, SUMF1, SRSF7, SNRPC, MYCBP2, MAN2C1, HDAC4, GEMIN2, GDI2, FAM237A,
C19orf53, ANAPC11, ALYREF, ZNF425, ZNF398, USP40, TTC23L, SRFBP1, PTRHD1, PALB2, NIP7, MYC, MTMR9, GTF3A, GID8, TSLIG3B, DIDO1, DCTN5, COG8, CNOT11, CENPO, UQCC6, BCORL1, AP3S2, ANKEF1,
ABCB10, TMEM9, SMN2, SMN1, SLTM, SLC25A36, RPL37, RPL17-C18orf32, RPL17, GALK2, POFUT3, DCAF11, DARS1, CAMLG, C18orf21, B4GALT3, ALG8, ALDH7A1, VPS33A, UQCRC2, TTC13, TMEM18, SUPT7L, SLC4A1AP, RPL5,
PPP4R3B, PDCD2L, NUP54, NFATC3, NDUFA12, MIA2, TSLIG3A, EEF2K, DNAJA2, DEF6, BBS1, ZSCAN31, ZNF629, ZNF205, ZBED8, USPL1, TRIM52, SURF6, SPHK1, RPS15A, NEMF, MANBAL, HMGB1, HBQ1, H3C3,
EIF3F, CADPS2, BCL2L11, ACTL6B, VPS29, TMEM14B, SLC33A1, SCAF11, RPS14, RBIS, RAD9B, NPRL2, COXFA4, MFAP1, METTL18, LRATD2, GAR1, CYB561D2, FIRRM, ZBTB4, VNN3P, TIA1, SEC14L1, RBM12, POLR3D,
POLR2A, PBK, PAPOLG, NDUFS7, MESP2, LIN54, CUL7, CPNE1, CDKAL1, C2orf42, C2CD4A, BBS5, ZNF764, XRN1, IFT70A, TRIP4, TMBIM6, STAT1, SNAI1, PPP1R3C, JRK, IFTAP, DPY30, ZNG1E, URGCP,
UBE2D4, TDRD7, SLC35D1, RPL12, RAB18, PPEF1, NACA, LRSAM1, GSTK1, CATSPERG, BAK1, AGA, ACBD4, TAF1C, SYT14, SPRYD4, SLF1, SLC6A5, SCNN1G, RNF138, PRR3, MARCHF11, LMCD1, KIAA0825, IRGM,
KLHL27, GNL1, GNG4, CUL9, CRBN, CEBPZ, SCAND3, TUBA1B, TOP3B, SLC25A51, RPL10A, IWS1, DNAJC2, ASF1A, ZNF843, ZNF195, TRAPPC6B, FAABTP, SMIM30, SLC35B1, PLK1, NIFK, HNRNPDL, GLO1, FUS,
FNBP1, FILIP1L, FASTKD2, ETFDH, ENOPH1, EFTUD2, COG7, CNPY3, CDS2, DNAAF19, C4orf46, ATP5MC2, ADRM1, YTHDF3, UBE2Z, SLC22A4, RHOB, RFWD3, RARS1, POLR1F, PIGO, NDUFC2-KCTD14, NDUFC2, LCLAT1, DHX8,
CFAP20, CENPW, AMN1, ZNF484, ZNF23, TRAK2, TBCD, STRADB, STAG1, SLC44A1, RMDN2, PYURF, PIGY, NSFL1C, NELFA, LASP1, KAT5, HIBCH, HERC3, GEMIN7, FRK, CKLF-CMTM1, CKLF, ZNG1C, CDC50A,
TERF2, SLIRP, SLC25A19, REV3L, PSMG4, NGDN, EEF1AKMT2, DRAP1, CLASP1, C11orf68, ALKBH1, AATF, TRAPPC9, SRSF11, PUS10, PRPF6, PEX13, NOP16, LUC7L, LRRC40, LOC112694756, HIGD2A, GCLC, CITED4, ARHGAP24,
AIP, USO1, TK1, THOC3, SLX1B, SLX1A, SECISBP2L, SEC23A, SEC13, RPS20, PPP6R2, NKIRAS2, HDDC2, H4C2, GADD45A, FAHD2A, ETFRF1, DNAI7, BOLA2B, BOLA2, ATR, ACSM1, ZNF518A, ZFPM1, TPK1,
SEC23B, RNF34, PRPF18, PPP4R3A, POLI, NFXL1, MRPL40, MKNK1, LUC7L2, KMT2C, INSR, HIRA, HASPIN, GRPEL2, FMC1-LUC7L2, FMC1, FANCA, EIF3A, EBPL, CPQ, C2orf69, AP1AR, ALKBH3, XYLB, USP42,
TTC5, TMEM184A, THUMPD1, SYT7, STK25, SNX17, RNF24, RNF216, POLE4, PARPBP, NUP37, MAT2A, FXR1, EIF3E, EIF2B4, CSKMT, C11orf98, AMBP, AMACR, ZNF451, VMP1, TM2D1, TIMM22, TAOK2, RPS27A,
RETSAT, PTRH2, PTCD3, PRIM2, POLR1A, PITHD1, PGGT1B, NDUFV3, KDSR, INO80B, ILRUN, IER3, HLA-E, ECSIT, DVL2, COQ5, CLHC1, CARMIL1, C8orf82, BOLA3, ZNF354A, ZNF184, UQCC1, TBPL1, SPAG16
